Organism: Homo sapiens
Source: Harmonizome dataset GO Biological Process Annotations 2025
Set type: biological process
Association: gene-biological process associations from curated gene annotations
Measurement: association by literature curation

Genes (11):
- SAT2 (spermidine/spermine N1-acetyltransferase family member 2)
- HECA (HECA ribonucleoprotein granule regulator)
- PAH (phenylalanine hydroxylase)
- ASMT (acetylserotonin O-methyltransferase)
- PEMT (phosphatidylethanolamine N-methyltransferase)
- AIFM2 (AIF family member 2, ferroptosis suppressor)
- SLC38A1 (solute carrier family 38 member 1)
- AANAT (aralkylamine N-acetyltransferase)
- DBH (dopamine beta-hydroxylase)
- SMOX (spermine oxidase)
- MOXD1 (monooxygenase DBH like 1)

Set: biogenic amine biosynthetic process
Link: http://amigo.geneontology.org/amigo/term/GO:0042401
